# ubiquitin ligase inhibitor activity

Organism: Drosophila melanogaster
Source: Gene Ontology annotations
Aspect: molecular function
Evidence codes: IBA biological aspect of ancestor; IDA direct assay; IMP mutant phenotype

Binds to and stops, prevents or reduces the activity of a ubiquitin ligase.

Genes annotated directly (2):
- Rca1 (Regulator of cyclin A1): enables, IMP PMID:11782312; IMP PMID:17099689; IBA
- rpr (reaper): enables, IDA (has input Traf4; part of positive regulation of JNK cascade) PMID:12198495

Identifier: GO:1990948
Parent terms: is a ubiquitin-protein transferase inhibitor activity
